FADS1
Homo sapiens, Harmonizome dataset Pathway Commons Protein-Protein Interactions

fatty acid desaturase 1. The protein encoded by this gene is a member of the fatty acid desaturase (FADS) gene family. Desaturase enzymes regulate unsaturation of fatty acids through the introduction of double bonds between defined carbons of the fatty acyl chain. FADS family members are considered fusion products composed of an N-terminal cytochrome b5-like domain and a C-terminal multiple membrane-spanning desaturase portion, both of which are characterized by conserved histidine motifs. This gene is clustered with family members FADS1 and FADS2 at 11q12-q13.1; this cluster is thought to have arisen evolutionarily from gene duplication based on its similar exon/intron organization. [provided by RefSeq, Jul 2008] (NCBI Entrez Gene Database, 3992)

Link: http://www.ncbi.nlm.nih.gov/gene/3992
Set type: interacting protein
Association: protein-protein associations from low-throughput or high-throughput protein-protein interaction data
Measurement: association by data aggregation

Genes (4):
UBC, DHCR7, XRN1, PAAF1
